Set: GOBP_PEPTIDE_ANTIGEN_ASSEMBLY_WITH_MHC_PROTEIN_COMPLEX
Species: Mus musculus
Database: MSigDB 2026.2.Mm, GO biological process
Description: peptide antigen assembly with MHC protein complex
Exact source: GO:0002501

Members (17):
- B2m (beta-2 microglobulin)
- Calr (calreticulin)
- Erap1 (endoplasmic reticulum aminopeptidase 1)
- H2-Aa (histocompatibility 2, class II antigen A, alpha)
- H2-Ab1 (histocompatibility 2, class II antigen A, beta 1)
- H2-DMa (histocompatibility 2, class II, locus DMa)
- H2-DMb1 (histocompatibility 2, class II, locus Mb1)
- H2-DMb2 (histocompatibility 2, class II, locus Mb2)
- H2-Ea (histocompatibility 2, class II antigen E alpha)
- H2-Eb1 (histocompatibility 2, class II antigen E beta)
- H2-Oa (histocompatibility 2, O region alpha locus)
- H2-Ob (histocompatibility 2, O region beta locus)
- Pdia3 (protein disulfide isomerase associated 3)
- Tap1 (transporter 1, ATP-binding cassette, sub-family B (MDR/TAP))
- Tap2 (transporter 2, ATP-binding cassette, sub-family B (MDR/TAP))
- Tapbp (TAP binding protein)
- Tapbpl (TAP binding protein-like)
